# glucose sensor activity

Organism: Mus musculus
Source: Gene Ontology annotations
Aspect: molecular function
Evidence codes: IBA biological aspect of ancestor; IEA electronic annotation; ISO sequence orthology

Binding to and responding, e.g. by conformational change, to changes in the cellular level of glucose.

Genes annotated directly (2):
- Gck (glucokinase): enables, ISO
- Gckr (glucokinase regulatory protein): enables, IBA; ISO; IEA

Identifier: GO:0141089
Synonyms: glucose sensing activity
Parent terms: is a molecular sensor activity
